PMC7884048-ACEL-20-e13302-s008.xlsx-TableS2c - TF UP-Unnamed 6
Homo sapiens, Enrichr library Rummagene signatures

Study: PMC7884048
Set type: gene sets mined from supplementary tables of open-access papers
Resource: https://rummagene.com/

Labelled up (71):
- VDR (vitamin D receptor)
- FOXM1 (forkhead box M1)
- NDN (necdin, MAGE family member)
- TRIM24 (tripartite motif containing 24)
- POU5F1 (POU class 5 homeobox 1)
- IRF5 (interferon regulatory factor 5)
- ATF5 (activating transcription factor 5)
- NOTCH3 (notch receptor 3)
- MED1 (mediator complex subunit 1)
- TP53 (tumor protein p53)
- HOXA9 (homeobox A9)
- NOSTRIN (nitric oxide synthase trafficking)
- CEBPB (CCAAT enhancer binding protein beta)
- HIF1A (hypoxia inducible factor 1 subunit alpha)
- ETS1 (ETS proto-oncogene 1, transcription factor)
- CEBPA (CCAAT enhancer binding protein alpha)
- HNF4A (hepatocyte nuclear factor 4 alpha)
- SMARCA4 (SWI/SNF related BAF chromatin remodeling complex subunit ATPase 4)
- STAT3 (signal transducer and activator of transcription 3)
- POU5F1B (POU class 5 homeobox 1B)
- GFI1 (growth factor independent 1 transcriptional repressor)
- RELA (RELA proto-oncogene, NF-kB subunit)
- KLF3 (KLF transcription factor 3)
- CBX5 (chromobox 5)
- LHX1 (LIM homeobox 1)
- EPAS1 (endothelial PAS domain protein 1)
- SOX4 (SRY-box transcription factor 4)
- NFATC2 (nuclear factor of activated T cells 2)
- IRF3 (interferon regulatory factor 3)
- RB1 (RB transcriptional corepressor 1)
- CLOCK (clock circadian regulator)
- TWIST2 (twist family bHLH transcription factor 2)
- STAT4 (signal transducer and activator of transcription 4)
- PPRC1 (PPARG related coactivator 1)
- EGR1 (early growth response 1)
- CREBBP (CREB binding lysine acetyltransferase)
- JUN (Jun proto-oncogene, AP-1 transcription factor subunit)
- FOXA2 (forkhead box A2)
- SP1 (Sp1 transcription factor)
- NFKBIA (NFKB inhibitor alpha)
- MYB (MYB proto-oncogene, transcription factor)
- SP3 (Sp3 transcription factor)
- SP110 (SP110 nuclear body protein)
- SREBF1 (sterol regulatory element binding transcription factor 1)
- IRF1 (interferon regulatory factor 1)
- EP300 (EP300 lysine acetyltransferase)
- MITF (melanocyte inducing transcription factor)
- SREBF2 (sterol regulatory element binding transcription factor 2)
- E2F1 (E2F transcription factor 1)
- IRF7 (interferon regulatory factor 7)
- ATF2 (activating transcription factor 2)
- TP63 (tumor protein p63)
- SMAD3 (SMAD family member 3)
- NFKB1 (nuclear factor kappa B subunit 1)
- ARNT (aryl hydrocarbon receptor nuclear translocator)
- FOXC2 (forkhead box C2)
- TCF7L2 (transcription factor 7 like 2)
- RBL1 (RB transcriptional corepressor like 1)
- MTPN (myotrophin)
- ATF4 (activating transcription factor 4)
- NOTCH1 (notch receptor 1)
- NFE2L2 (NFE2 like bZIP transcription factor 2)
- GLI1 (GLI family zinc finger 1)
- STAT1 (signal transducer and activator of transcription 1)
- CREB1 (cAMP responsive element binding protein 1)
- TCL1A (TCL1 family AKT coactivator A)
- BRD7 (bromodomain containing 7)
- STAT5A (signal transducer and activator of transcription 5A)
- CCND1 (cyclin D1)
- CTNNB1 (catenin beta 1)
- MYBL2 (MYB proto-oncogene like 2)
